pontocerebellar hypoplasia type 1D
Homo sapiens, Rat Genome Database disease ontology annotations

A pontocerebellar hypoplasia type 1 characterized by severe hypotonia and motor neuronopathy detectable at birth or in infancy that has material basis in homozygous or compound heterozygous mutation in the EXOSC9 gene on chromosome 4q27.

Identifier: DOID:0112323
Synonyms: EXOSC9-RELATED CONDITION; PCH1D
Parent terms: is a autosomal recessive disease; is a pontocerebellar hypoplasia type 1
Evidence codes: IAGP association of genotype and phenotype

Genes annotated directly (1):
- EXOSC9 (exosome component 9): IAGP from ClinVar; IAGP from OMIM; IAGP from ClinVar PMID:25741868; 1 more
